# pancreas (part 3 of 3)

Organism: Homo sapiens
Source: Harmonizome dataset HPA Tissue Gene Expression Profiles
Set type: tissue
Association: gene-tissue associations by differential expression of gene across tissues
Measurement: gene expression by RNA-seq

A large lobulated gland of vertebrates that secretes digestive enzymes and the hormones insulin and glucagon. (BRENDA Tissue and Enzyme Source Ontology, BTO_0000988)

Low expression, continued:
ZNF311 POT1 PSMG2 GLCE EFCAB10 ARL2BP IL10RA UBA7 ARPC1A GTF3C3 SLFN12 INPP5K IL1A ARHGAP27 HIP1 PHF3 OBI1 CEMIP CCDC127 CIMAP2 KLHL14 LYL1 GNPDA2 ADK REM1
SURF6 CNOT3 LIMD2 POLA1 TTC9B PFKFB1 S1PR5 MAMSTR ZNF615 H3-3A PRPF4 MPEG1 TMIE TMEM126A PWWP2A ZDHHC21 WTAP SKI LRP1 SPTSSA SMIM10 ZNF211 SRCAP SSU72 TTLL2
LRRC37B SEPHS1 BBS10 ZYG11A PLCD3 STYK1 DNAJA1 TMEM222 FGL2 MRPS18B FAM156A SORBS3 SMIM8 MAPK12 CD79A CRLF3 CDH6 SLC25A13 PPM1N ATP8B2 PRMT3 SNX18 RPN1 RNFT1 TAMM41
ZMYM4 CLDN15 PATL2 AGPAT4 VPS25 PGD LDLRAD2 ADGRL4 SACK1D ANKRA2 E2F8 TMEM132E CLCA2 SAMD9 CLTB SRRT RPN2 PIP4P1 MYO15B SELPLG CALHM2 PPOX ASXL2 THAP11 ZNF160
C4orf46 INO80E NUDCD2 DBNL PRDX3 BTF3 ITGB1BP2 STAT1 DNAJC16 RBM12 TNK2 H2BC6 S100A16 PPP1R11 CAPRIN1 CHD1L CES2 KDM6A NUP85 KLRK1 SDE2 SLC25A12 NRN1L RNF14 MATK
CDC20 CROT NPC1 ZFP14 ANGPT4 C2CD3 TRIM34 OAS3 TMED7 ARMC7 AP3S1 DEFA1B LSG1 SMIM30 PHYKPL QTRT2 TRANK1 NAB1 PDCD1LG2 HNRNPR TTC33 GNAL SLC25A16 KCNE2 BORCS8
LRCH1 DRD1 TRUB2 CARD16 C6orf136 WDR20 TRPM7 UTP25 ZBTB48 KDM5A NAA10 SNCAIP CORO2A ACOT4 RFC5 SERPINB9 FCMR AKNA PEPD CEP162 ANTXR2 SRSF3 ZNF829 ENTREP3 PARS2
NUDT5 ABRA ACSF3 PLEC UBAP2 FKBP14 CMTM5 ZNF738 TAF1 ZMAT4 MAPK3 TRAPPC9 ADAMTS12 TBC1D2 MMRN2 MAST4 LINS1 EFHC2 HSF5 ATP6V1C2 XRN2 SNX8 TAS2R19 TAS2R10 KIF25
LINC02901 LY6G6C RETN OCM SLC5A11 SPACDR RLN1 CPA6 NSMCE3 GPR12 LINC00632 MBD2 SZRD1 PURG CSRNP2 C22orf31 YEATS4 KIR2DL4 ZNF384 SPMIP3 ATG7 AARSD1 BAX SLC12A2 REXO2
PKIA ZNF491 TESK2 NDUFA13 CRYGS AMMECR1 CNTF PGS1 ITPA TMEM268 POLA2 ZNF680 DNAH17 SLC6A15 SMARCA4 ATG4C TMEM150C ZNF461 PCGF3 OLAH H2BC26 PLEKHA4 SMC1B OR2A42 ARPC4-TTLL3
DPY19L4 SLC9A8 HMGN2 BMPR1A TPRXL FOXD3 KAT8 PWP1 NEURL4 CAMP LAMP2 RILPL1 OR2A1 PRRT1 LGALSL ATP9B TALDO1 EYA3 ZBTB11 FBXL20 DDX52 ITFG2 ETFBKMT THNSL1 ABCE1
SHPRH RAB40B TPPP2 RGS20 BIVM MGAT4B SLC25A28 SDK2 SLBP MGA POP5 RAD51D UNKL ZNF689 RUMY3 NPIPA5 AXIN2 CNP CMPK2 SETD1A KIDINS220 ZSWIM3 DRAP1 LRRC23 INPP4A
STUM XXYLT1 SOHLH2 CCNP CAMK1 MTIF3 SECISBP2 BST1 RPS6KA3 WDR44 MTRF1 C2orf69 NR2C2 PISD NAP1L1 XRCC2 IRGM EVL ALG8 HSD17B7 RPP38 ZDHHC14 HAUS4 CEP19 TOP1
SPNS1 POTEF PAN2 GAB3 ANKRD27 CEP120 MRPL33 GCNT7 HSDL2 IRS2 CAMK2A FANCL H2AB3 FKBP7 FAM131B OR13A1 CEPT1 TBC1D15 UBE2W RHOXF1 COL11A2 MPHOSPH8 KRI1 RECQL5 RBM15
NTPCR TBX21 BRWD3 RABEPK USPL1 LAG3 CCDC47 SACK1A SLC2A8 H1-3 PSMG3 INTS3 RBPJ FGFBP1 PCDH18 FRMD3 CDR2 SUPT3H ZNF592 CARS2 DENND4C DUSP19 HPS3 SLC7A9 LARP4
KRABD5 KIF13A ENOPH1 ZNF436 ZNF441 C2orf42 IL17B DDX1 E2F4 ZNF408 HACD1 PRIM2 COMMD8 NEURL1B RAD50 HINT3 CA5B SAMD1 LPAR5 PLCXD1 FKSG49 PIM2 SPRN ZC3H18 MSH5
PARP4 CLEC9A ZNF691 IFI16 LY6E PRDM10 SUV39H2 IRF1 FAM193A CLEC4C CCDC73 UQCRC1 U2AF2 TDP1 GPC2 MAP4K4 VAMP4 STAT3 COA8 RBM5 ATP11C ERMN FYB1 RNF114 DHX30
PCDHGB7 PTPRA STARD5 ARHGAP1 FNBP4 ELF4 TLR10 MED26 GET1 FXN SUCLA2 BCL2 SNX14 BMP4 ZDHHC16 RAB29 CEP95 C2CD4C NCOA3 CACNB1 LONP2 DNAJB12 PLXDC2 PARN GCN1
MFF SLC8A1 IFIT5 TGDS NOP58 TRAP1 SPOCK2 CLDN20 DIP2B SLC35A4 CDCA5 COQ10B RBBP4 TRMT1 PYROXD2 KIF3C AKR1E2 ZNF623 MRPL39 RABGAP1 GPN3 ZNF534 ZNF668 GCC2 PLCB2
LRFN4 CD3D RCVRN HENMT1 ZNF283 TMEM209 ANKRD61 LILRA1 TSLP ANKRD11 SPN EPB41L4A NBAS DDX51 ZSCAN21 AP3B1 CLEC7A EYA1 CEACAM5 SERPINB10 E2F7 H4C15 PNPLA6 CTSB GDPD2
POLR2H LAT2 RELA PIGC UEVLD NUDC HSPA1A BEND6 ALDH2 GCLC KCND1 VMA22 MTX2 NDRG1 RPA4 NPY4R SSR1 TIGIT TNKS2 SUPT20H NF1 NINJ2 RASA2 TRIP4 GABARAPL3
CYREN DPYSL3 CD74 URM1 CBLB LCP1 CASS4 SEM1 LST1 COLGALT1 C19orf47 MED22 MDGA2 H6PD PSTPIP2 ZNF577 LGMN MILR1 SLITRK3 UBE4A FANCA ZNF142 TMEM105 LY6D ANKLE2
RNF144B ZNF445 FAM13B LRRC63 MCUR1 CFAP73 ECSCR ABTB2 TPK1 TLR4 MICA PDSS2 COQ9 CAMTA2 ANTXR1 KMT2E HIVEP3 PRKAA1 PRMT2 LTA4H PPP4C GAS7 AKAP8L TCF15 HCFC1R1
MARVELD1 BDH2 R3HDM1 TP53BP2 ITGA7 COPS7A MN1 ZNF394 ZNF233 SLC25A30 RFXAP POLR2A NUDCD3 RRAS2 NXT2 STX17 ZMAT5 SDHB PPM1J HSD17B10 ADAMTS14 TUBA1C STOML2 FKBP6 TMEM170A
ECT2 NIPA2 ZSCAN4 SLC27A6 TRMT112 PRPF3 MB21D2 ANKRD13D TMEM140 MEX3C RNF121 TBC1D3 ZNF862 DBF4 CALCRL GALT PSME1 CYSLTR2 KDM5C ABCB9 LPCAT2 HSPA5 ACY1 FAM231D PRODH
VILL SYNJ2BP RUNX1T1 HNRNPA1L2 FATE1 FKBP1C LGALS9 GNB2 NES HRH1 THOC1 ADCY4 VEZT MTTP TXLNG KMT5A MAP4K3 RARG KLHL27 E2F1 POFUT1 SPOCD1 DDX39A EMX2 WASH4P
GBP5 CEP57 MKS1 EEA1 SMURF2 ABITRAM RAD23A PRDM1 RAB23 WHR1 LAPTM4B SMYD3 HSPA12B RECK RIPOR3 REST SREK1 HDAC8 FRRS1 GCNT2 LYSMD4 CLIC5 WDHD1 MCMBP APBB3
ZNF532 ZNF182 MOV10 L3HYPDH TBC1D31 MYL6 SCCPDH ADSL PHIP TAC4 ACSL4 SZT2 PSTPIP1 LINC01560 ARFGEF1 ZNF550 GRINA AFG1L KBTBD7 COMMD3 RAB24 UBN1 FCHSD2 SETD5 P3H1
CHIC1 GNRH2 ADISSP CD4 EPC1 DROSHA MOB3A TACC3 C6orf163 FAM76B DUOXA1 SLFN14 SMARCA5 YJU2 ZNF844 FOLH1 INO80D HDAC4 EFS CFDP1 RNF4 IKZF2 USP12 ARAP1 ZNF860
ISCA1 BICD2 NSD1 FRMD6 POU6F1 DLG4 ATF7 ZFPM2 PNMA1 PCSK6 FZD7 ENOSF1 KLHL25 CEP295 TMEM218 NPTX1 DEPDC4 NAA40 MXRA8 SEC22A CHKB PHF2 GRIN3A TMTC3 EVI5
FAM120C ELOVL6 SPIDR LHPP VARS1 BMPR2 HECTD4 AHSA2P HMBS CD1A RBFOX1 RHOJ SPG21 ZNF528 ZNF2 CMTM6 ANKRD29 CDHR3 ANAPC5 ANKRD35 SETD4 RASGRP4 METTL4 COX7A2L AFF1
CENPBD1P CD34 ABLIM3 SCUBE3 ETNPPL PTEN MPRIP TBC1D5 NARS2 ZBTB5 MRPL36 ELK3 RNF183 ACOT7 NONO SIRPA CDC42SE1 NUAK1 STARD3NL PRDM4 ZDHHC18 LYPLA2 PIAS1 PURA TRAPPC4
PLCB3 CILK1 ZNF675 TAF4 SRA1 ISLR N4BP2L1 AKIRIN1 LACTB2 MRPS26 PLK4 CYYR1 SKAP2 LMBR1 ZNF559 ZNF75D TGM3 SAAL1 GPATCH2 TLE5 TCEAL8 TMX1 MTMR6 ITGB3 BRPF1
TGFBRAP1 MOB2 RPEL1 POLE TMPPE PALS1 RSF1 TPSG1 GMEB1 SLC16A13 ARID4B BCLAF1 DNM2 SNURF L3MBTL3 LRRC18 MAF1 CCDC138 SYNRG HPSE AP1G1 CHSY1 CTSW SNORC ZFAND5
LDLRAD4 GEMIN4 RNASE6 RAB35 HNRNPA1 CEP192 GNLY UFSP2 RNF13 CHPT1 ABT1 TDRD6 MKKS PAPOLG MAP4K5 EEF1E1 FUBP1 RIT1 CCM2L SHD VPS26B APLNR CCNG2 ZBTB49 SP1
MAGEF1 SETDB2 CD3E ANKRD42 ZNF549 PPARD ZNF740 LPIN1 PTPRC ZNF699 AIFM1 MADD ZNF398 YWHAH CAPN11 RAET1L PANK4 SPTLC1 VARS2 USP28 SP140L RNF19A TRAPPC3 C14orf119 ZNF490
COQ3 ARFIP1 ZNF749 TMEM116 KIFAP3 NHSL2 LILRB5 TOE1 POU2F1 CORO6 LRRIQ4 RPRD1A ATG12 DKK2 HLA-DRA NUDT21 IPO8 ZNF613 PPP4R3A STIM1 SPMIP4 EXOC7 RBM23 UBXN4 RAB32
MCM9 MBLAC2 CYP26A1 SMYD4 TIA1 HSD17B12 TCOF1 UBE3B TSC22D4 ANKRD13C WAC CHP2 CMTR2 RAD17 ELOVL1 SPARC KBTBD8 GDI1 ATR VN1R1 CDS2 CANT1 FOXL1 ZNF736 PDCD2
COPB1 NSD3 SF3B5 MAPRE1 BAZ1A CGAS MAPK7 CDHR4 GSDMC TRMT11 KNL1 ZBTB33 KLF4 CACNA2D4 SCN4A ARL16 NAT1 ANKRD50 MAPK8 RABL2B PREPL TMEM200B ITGA10 ZIK1 CCR7
FAM91A1 LZTR1 GTF3C4 LGALS8 ATG4B BASP1 USP18 TCEA1 PHF21A CCDC14 MMP28 MIDN CRTC3 THTPA HTATIP2 RASA1 KRABD4 USP1 MCM7 DCAF16 COPS2 DVL2 MPV17 PCID2 TMED5
HS3ST3B1 TULP4 CHCHD4 PPP4R1L STX5 SF3A1 TCF25 MFSD2A VHL HSPB3 AFF2 DPY30 AXL FNDC11 BBS4 DACT3 ZBTB12 IRF8 MECR THUMPD1 TPM4 ABRACL KMT2D TTYH3 ZNF540
PGP RO60 TIGD1 EIF5B AGPS MCC TTLL5 PARP6 PMP22 TNFSF13B ARL2 PITPNB SHF PSMB5 AREL1 RNF185 HGS CCDC159 DAP3 HAPLN2 LINC01590 APEX2 AIDA CTNNA1 MROH7
NDRG3 ARF6 PRPF19 FBXO5 PLA2G4C POM121C UTP11 MIF4GD GALC PHACTR3 LMBRD2 TINF2 TMEM68 CA3 OLFML2B STXBP3 ZNF318 ETNK1 TMCO6 TRIM56 RNF40 HSPA14 PTRHD1 IL34 SQLE
RAD54L2 TRAIP PLEKHA8 ZBTB24 MALSU1 INPP5E TAGAP PYM1 RNASEH1 SPICE1 LYPD5 STIL HTR7 ARHGAP10 CABIN1 HOXD10 LACC1 PIP4K2B ERICH6 MDN1 PYCARD NAIP NUCLEOLIN EXOSC6 POLR1C
USP42 ACAD8 RANBP2 ANKK1 ATP1B3 SELENOW HNRNPF HOXC4 IL13RA1 C1QL3 C19orf18 POLR3C MRS2 NADSYN1 THAP5 MDM2 CYBRD1 FOXO4 ATPAF2 SERPINB5 FCER1G RPAP1 HAO2 TESPA1 KCNT2
TOGARAM1 CLNS1A ARHGEF25 ATP6V1C1 THG1L PPP1R3F LRRN2 BLVRA HIF1AN MICAL1 GOLGB1 FUBP3 CSPP1 UTP14C ESYT2 ARID2 CDK11A FAM219A CASP8 MLLT6 SIRT4 RBBP9 TRIM62 FAM50A SAPCD1
TSPAN31 RGL4 CCDC93 NTF3 BANK1 SH3BP1 ZNF823 MAFG PPP2R2B TMEM177 FCRL3 TBX3 MED15 ZDHHC20 REEP3 PPT2 MED17 RSL24D1 CLEC2D ZNF133 ARID1B PRRC2A PPARG LIN7C ZMYND15
CCDC136 STXBP4 PHF23 KRAS PTGES NAT2 DFFA CCDC82 APOL1 RDH14 NPIPA7 SENP1 NCOA6 PROX2 ARHGAP22 UGP2 CEP135 GINS4 GNG10 ZNF260 TMEM185B AKAP11 AP1AR PUM3 TMSB15B
PYHIN1 ZNF792 STAMBPL1 ANO10 TBC1D3C PMVK CD27 EVA1B ITM2B TTC9C CA14 SIN3B KLHL2 OSBPL10 TWSG1 DLX6 ZNF701 LCMT2 DDX39B MX1 TYMS KIAA0408 PP13439 XRN1 PPM1M
UNC50 ZNF646 CES4A AATF ZNF195 AKT1S1 ADSS2 NEDD8-MDP1 H2BC9 IBA57-DT FAM186A RALGAPB SEMA3D NELFE C3orf49 KRABD2 MBTPS1 PINLYP WDR11 LRRC37A2 GNA14 CLEC3B DBP FBXO8 CLPB
TENT4B RAB8A GALNT10 CACNA2D3 SENP3 HYCC1 ZNF345 SRP72 CFL2 GMCL1 PIK3C2B WDR45B SLC2A4 GH1 ANKRD17 ZNF805 ATF6B RIMS3 HLA-G PPBP OVCH1 CRYBB3 SLC35A5 LLGL1 RIC8A
SYNGAP1 CRADD TMEM106B KCTD18 ZBTB26 NIBAN3 NCKAP5 STAG2 C7orf57 CENPB STK11 CNNM4 MUTYH ZNF132 ETF1 SLC3A2 NUMA1 XPNPEP3 EFNA5 MESD ZNF117 LEMD3 MTCH1 CHM SAYSD1
UCN2 ZNF253 JAK1 ACOT8 DPEP2 RUMY4 TERF2 CETN2 RNF41 KCTD17 NAPB ASAH2 NDUFV2 CASD1 APLP2 LINC00999 CLEC14A PRRC2B CCDC15 ZBTB34 MED10 RNF24 TVP23A GLT8D1 MTSS2
PCDHGA10 SAFB2 NTAQ1 CNPPD1 ZNF611 PCTP ETS2 CTAGE4 STAT6 RBM14-RBM4 CD37 LZTS2 CYP11A1 HOXA6 CAPN2 ATAD2 EMSY ASPHD2 TM9SF4 FASLG CTTNBP2NL GLIPR1 POLR1H REP15 ZFYVE27
UFL1 CFAP97 UACA STPG4 ZNF284 ZNF99 EHMT2 REN JAM3 ASPH NSD2 ZNF273 KDSR TMA7 TMEM40 ARL6IP1 LYLDT1 GBA2 DDX50 UBE2Q2 DCTN3 NR2C2AP PELI1 NAT9 PHF7
VPS33B OLFML1 THAP10 C1QTNF2 CSNK1G1 CCDC92 GCSH UCKL1 DNAJC19 MRPS12 CREBL2 AAMP LIMK1 NUDT7 PPIAL4A SKIL PIP4K2A DSG3 ZNF43 ZNF366 DTWD2 SLC9C1 RHOG MIB1 ZNF501
CAND1 LUZP1 KMT2A KCNN3 TCFL5 TNFRSF1B NYNRIN NT5C CERS6 LMO7DN RRAD COMMD5 ZNF655 PRR13 NCBP3 GATA5 RGP1 GTF2I PARP1 RABL2A JAZF1 LRRC4 ZBTB41 RARB EMP2
TRIM14 ITGA4 ALPK1 TFG INMT-MINDY4 ACRV1 ZNF14 TMCO1 CYTL1 CLYBL STK25 MYL2 SNCG PPM1F SMPD4 NUDT10 ZNF224 CAVIN1 TOP6BL STAM2 HIRA ADAMTS5 NT5DC2 CPLANE1 ATAT1
PRICKLE4 PARP16 RHEB ZMPSTE24 THPO EIF2AK2 SMAD1 SPCS2 GTF2H1 PON2 ANKHD1 ANKRD34A ATXN7L3 PEX13 TBX2 LONP1 SMAD7 LPCAT4 LRRC57 SNHG28 GOLGA1 MATN1 NEIL2 H2BC5 SLC25A14
CCL27 PRXL2C GK ANKRD55 NFAM1 A2ML1 SLC9B2 ZNF880 FLII TMEM65 LAIR1 IVD UBE2Q1 FGD5 MRAS TMEM26 HMGB3 ODF2L STAT5A PAIP1 SKA3 COG2 ADAMTS6 ZNF362 MIR3667HG
SH3BP5 PXN PDE4D HNRNPUL2-BSCL2 MON2 IFI44L SETD2 SH3BGRL RNF187 CASP3 SLC27A3 DYNC1LI2 DET1 TRMT10B TSPAN7 REXO1 RBL1 C11orf68 GPR82 RNF2 C8orf88 TRPC4AP STRA13 TARBP1 ATG13
PGAM4 CFAP161 TRIM27 PTGES3L PAPLN AMPD2 HLA-DMA PSMD12 ZNG1F PLEKHO2 PDK3 EPM2A AIFM2 ING3 U2SURP WDR46 PSMG1 HSP90B1 IL9R CDC7 SRR OMA1 DLGAP5 POLDIP3 RELT
NSUN6 APOBEC3C GSDME COG3 ZNF583 LEMD2 ZC3H4 SNX24 METTL2A FBXL19 SERF2 AZU1 FASTK CLIC1 SRBD1 LINC00923 ABCC10 PCYOX1L TYW5 LRRC42 HLA-DQA2 MAB21L3 RSPO1 TMEM250 IL17REL
KRCC1 TSC22D2 PJA1 MAPK11 RBM25 LRRC2 PREX1 ARHGEF15 CMTM3 NGRN OPN1SW BUD13 IP6K2 CDH26 RBM10 ZBTB2 ASTL PIMREG PIEZO1 MEAK7 PPCDC CCDC125 CD96 PAX8 CBLN3
ZNF470 MLX PCDHGC5 GGA3 RNF181 IGSF22 RIMOC1 UQCRB STX1B SMCR8 TRERF1 POMT2 APOBEC3F HRCT1 PSENEN CPT1C CLDN5 ZNF148 CSF1R KIT COX7C TGFB1I1 GAS2L3 NFKB1 PPP4R1
TBC1D3B NPFF MFGE8 SAXO6 DCP1A THEMIS ZNF703 SKIC3 SPRED1 SNRPB MEIOC PSME3 METTL22 PTBP3 LRRC37A TLR7 EID1 ABCB11 SPATA12 GPR88 HSPA13 G6PD INTS5 TXLNA ZSCAN22
SLC39A2 UTP15 LRRC58 KLHL5 DUSP18 RALGPS2 ARL15 CLCN1 WRNIP1 PIK3CD NSMAF ATXN1L LMAN2L ATRIP MME APOOL VASP BTF3L4 FCRL5 ATRX GAB2 CYFIP2 ICOSLG PM20D2 UCP2
COL22A1 NIT1 METTL25B HNRNPLL GOLGA3 RERE HLA-DPA1 XPO6 PON1 SPIN2A ZNF568 ACOT2 TCTA ZBTB9 USP45 CIZ1 CLDN24 MED29 IKZF3 ZNF335 STK24 QSER1 SCEL NUDT16 CCDC81
ZMAT3 GSTCD HOXA5 PIGB NDST2 HNRNPA0 TMEM183A TMEM267 SLC6A1 FERMT3 RNF133 NT5C3A SECTM1 NFXL1 CAAP1 ERV3-1 UTP18 NAT8 MSI2 DIS3L YAP1 ESS2 PPM1B SNX4 KIAA1191
CCDC121 NOP56 RMDN3 DENND2A PIGG POM121L7P ERGIC2 ZNF594 CENPU PLEKHH2 GOLGA5 SEC13 TTC14 ANKS1A LPXN PRAG1 SLC61A1 CRB2 ORAI3 CSNK1D SPTY2D1 EIF4E3 PALM2AKAP2 MYOM2 NPL
NEK4 CCNT2 ATP6V1G2 ZNF543 ANK2 MRTFA TAFA3 RARRES1 FAAP24 ZNF674 XRCC1 PTAFR ATF2 ABCC1 NAA20 LBH SIAH3 CEP83 STK35 CRK ANKRD34B POLR2D CYTH1 IFT52 LRRD1
ZNF502 CD28 POGLUT3 HPGDS COL16A1 NAV3 ATXN7L3B SNX9 MPPED1 MTG1 ABCA6 ISG20L2 COL8A2 ASIC2 SOX4 HDX ZNF343 ZC3H7A SAP30 CEP290 RLIG1 GIT2 TMEM38A GSPT2 AHR
GSN RNF148 JAM2 C6orf120 CYBB NPC2 ST3GAL3 YPEL1 VAMP2 ZNF426 GABRB1 SRXN1 TNFRSF14 ZFC3H1 GTPBP2 CD22 IQCB1 DOLPP1 CWC25 GPR85 FOXI2 ENG ADGRB3 MOSPD3 FCER1A
RUFY2 ALMS1 BRINP3 ACTN4 FTH1 LRRC27 GABRA2 SMUG1 RNASEH2C WDFY4 MASP2 CYB561A3 HAUS1 CEP85L MS4A3 TOP2A AMFR C4orf36 FPGT KARS1 TMEM233 APBA1 ZNF800 LMAN1L ABCG2
TEK TMEM128 ABHD1 VPS41 GBP3 LINGO3 RHOF AHNAK2 KDM3A ZNF83 RACGAP1 PDPK1 CFAP45 AKR1B15 CDC14A MLLT11 ERLIN1 SLC35F6 PRELID3A GOSR2 PLEKHM1 RPS6KA4 COMMD6 DEDD2 PCYT2
ZNF677 DNAH1 MNS1 MAP3K12 ZSCAN20 INO80B IL21R DNASE1L3 MOBP CTAGE1 SFR1 SLC71A2 CCDC25 SERPINE2 C9orf50 PROS1 WDR89 HABP4 NLRP12 EXO1 DHX40 TNRC18 CDAN1 TDRKH DNAAF5
IGFBP3 INSIG2 TRIM59 BCDIN3D FAM180B ATP5PF MOB1B CCDC88A GINS2 CFAP74 RIOK1 CYP4Z1 NLGN4X C16orf86 PALMD TSR1 GSTM4 PSPH MOCS2 GPR65 GMFG GIT1 C19orf12 SUDS3 TRRAP
RABGGTA PPIAL4C FBXO32 MGAT5 DZIP3 EGLN3 QARS GLUD1 ZNF322 DST PLOD3 BTK FLVCR1 CDH5 BRIP1 RIMKLB ZNF71 IL27 ZBTB8A TRAF3 ANKRD44 MRGPRE PRMT5 DUSP6 GDPD1
PCBP2 TMEFF1 CCDC152 SNRPA1 NLRP7 OXSM HDAC1 TRPC1 RAPGEF3 SERF1A MDGA1 NUP98 TNFRSF10A MAP4 CD164 MDS2 PARVG MKI67 NUP188 AIMP2 FBXL17 A2M NDNF METTL25 ZNF775
NETO2 PAXBP1 PRKCH DAPK2 ARHGAP5 VAC14 EFNA3 CFAP44 DPP3 PIGK ZBTB39 SMIM29 LAMA4 ZNF562 CHD2 KPNA2 BIN1 DORIP1 IL12B ZNF180 WASF2 ZNF92 RPP38-DT ZNF557 TMSB10
ZNF37A CD68 PACS1 AP3M1 SYNPO2 RUBCN DGCR8 RNF112 COL4A5 PRPF38B ITK HES7 EGR2 MYLK ZC2HC1A AQP6 CCL3L3 ATP10A MAP3K20 ACBD7 AP3S2 SELP PFKP DOCK9 GNAI3
SDHAF4 GORAB PPP4R3B POLD1 PTPRM TYMP C9orf72 SNRNP25 CCDC154 HS2ST1 CNOT6L SRPK3 SEC61G BTBD7 PDHA1 NTHL1 FBRS ACAN GTF2H2 PTK2 EIF4G1 PAGR1 CDK2 SHC1 COL17A1
HRAS CNTRL PHF12 SANBR ZSCAN1 LY6K ABCA8 CNTNAP3B ADCK1 MECP2 KAT6B KRT10 MBTD1 LIPN MYD88 KLHL18 TWF1 SPATA33 ARHGAP9 BRD8 RFPL4A LY86 MRPL50 CHRNA1 AP2A1
GNAI1 GEMIN8 NPIPA1 PXDN ZNF320 WDR75 DRAXIN TENT4A ARHGAP11B RAB31 TBCK SLC37A2 DRC12 GPR55 PRKCA UHRF2 LEPROT COLQ FAM27D1 NCKIPSD POLE2 KATNB1 PDLIM5 CRYBB1 SEC14L1
GLI3 PRICKLE1 ALS2CL GPLD1 IDS KBTBD6 AKR7A2 GHR B3GALT4 KREMEN2 GIMAP5 RFC4 NPB SLC35H1 LAYN CABYR ROMO1 RASSF3 SLC25A33 SMAD6 GPR180 CD300A ZNF597 CLCA4 HEATR9
BBOF1 CALHM1 POU1F1 UBXN7 TTC9 ATP5F1C ALG10B APBB2 ALKBH2 CD53 ARAF MAP10 PKMYT1 PEA15 DNAJC18 CFH KLF7 ANKHD1-EIF4EBP3 CYP21A2 LGI4 GNGT2 WEE1 CCT4 MS4A6A PYGL
RYK ABCB1 AMN FAN1 ZNF432 STK38L TKTL1 LIMA1 ADNP2 SLC2A5 PACRGL TXNDC16 SHC4 RAI14 NINJ1 TBC1D1 HOXA4 NDP OGT AGFG1 MCTS1 RRAS ZNF841 TBX4 KCNN4
MYO1G TIMD4 SDC3 CCL5 CNTNAP3 SLC30A6 TMSB4X COL5A2 OSBPL6 NIFK AKT2 PPM1K SCAP ACER3 GPR22 ZNF551 DLX3 TMEM230 ZNF616 MVK VEGFC BCL10 GPNMB H2AC7 OR5K2
PLAC8L1 DAAM1 CDC16 LINC01118 PRSS42P ACTG1 SLC43A3 TRIM32 E2F2 ZNF607 KCNIP4 CHST7 RBM4 KMT5B TMEM43 IFT54 WDR5B GPR176 CD300LF AGAP7P CSRP2 CCNB3 MSTO1 SCRN2 ZFPL1
TUBGCP5 ZNF281 C1QTNF6 LILRA2 SESTD1 RASSF2 ACSBG2 BNC2 CREM FAM177A1 INTS15 STON1 TMEM62 HLA-DQA1 FAT2 PSTK NPRL3 DNM3 TBC1D22A ATP11B UNC119B ASB6 ZNF28 GARNL3 MPLKIP
HGF THEM4 NPM1 ATP2B1 AGPAT3 FARP2 NDUFV1-DT ARRB2 ECH1 EDC4 SLC9A5 PRF1 CXCL9 RABGAP1L ARID1A ZNF845 TUBA1A PGM5 ICMT MACROH2A2 LACTB PHF6 SRP54 FANCE ARMH1
RGL1 MYO5A H4C14 AZI2 IFT80 QPCTL NF2 SP100 TMEM41B EIF4A2 ZNF420 PNPT1 NAGK RNF44 ASIP DNAJB11 BRINP1 XKR9 DCAF7 IFT81 ECT2L YJEFN3 SLC2A9 ASCL4 SLX4IP
PPM1D HELZ IL7 RAC2 SKIC2 CIDEB ZBTB14 WDR5 SDHAF3 SH3PXD2A NAA35 ITGAL ZNG1E BAG2 NUMB TCEAL1 MAP3K8 DSTYK GID8 PAK1 DARS2 HIPK1 TMEM107 SLC25A40 SLC5A12
SPRING1 ACR PRPS1 KLF2 DGAT1 MOCS3 OTOA MSANTD3 PKD1L1 LSM5 GOSR1 ZNF443 NUP43 RPGR ZNF514 GALNT5 PFAS API5 HECTD3 AMZ2 MS4A6E SHOX2 ANKIB1 OR51E1 RGS18
PALD1 MND1 HIBCH FRMD1 ZC3H3 GPR68 ANKRD23 TEX30 MAP1A CP EXT2 PSMC3IP ZNF222 ZNF721 PHC3 IKBIP DAD1 SRSF6 ZNF785 NKTR MIER2 DDX31 SNX21 MRGPRF CABP4
MAP2K5 TANC1 INCENP ECM1 ZNF526 MSANTD4 GCDH GRAMD2B ARHGAP33 HLA-DQB1 ZNF280D COG1 CTSO PDE4DIP ADCK5 UNC45A ZNF20 HSPA1B CDH24 KIRREL1 FHL1 ZNF606 PDPR MRPS16 GSAP
LGALS3BP MAP1LC3C DBNDD2 TLCD2 ZNF429 CYP27C1 KCNMB1 STAM SCARA3 ARHGEF12 KDM7A SPIN4 TTLL4 ZNF250 ERF FAM13C MAPKBP1 SMIM7 DNAH8 TP63 KCTD13 TBXAS1 COL4A6 BDH1 OASL
WAS MIS18BP1 PRKG1 IQGAP1 TYROBP IL3RA MC1R ZNF576 DOCK7 TRIO AAMDC MSMB ZNF786 BCL11B KLHL33 SPECC1L FAM194C PRRT2 IFT70B ZBED8L ATP23 ANXA8 NMU PEX1 DMWD
INPP5F TNXB XPC APPL2 CMC1 ZFP57 MPDU1 MDFI ABLIM1 CTDSPL2 FAM78B PCBD2 ALKBH3 CDC50A SUCLG2 ADA2 IFT88 LTB STX12 RGL2 TSPAN14 ZNF554 ST8SIA2 GRK7 AOAH
SPPL3 NOXRED1 LUC7L LRRC38 PFKL LANCL3 CCSER2 COX18 ZNF251 ARF1 LRRC37A3 MON1B ZC3H12B
